# cytokinin-activated signaling pathway

Organism: Arabidopsis thaliana
Source: Gene Ontology annotations
Aspect: biological process
Evidence codes: IBA biological aspect of ancestor; IEA electronic annotation; IEP expression pattern; IGI genetic interaction; IMP mutant phenotype; ISS sequence or structural similarity; TAS traceable author statement

The series of molecular signals generated by the binding of a cytokinin to a receptor, and ending with the regulation of a downstream cellular process, e.g. transcription.

Genes annotated directly (56):
- RR10 (response regulator 10): acts upstream of or within, TAS PMID:12068096; IGI with RR12, RR1 PMID:18723577 | involved in, IEA; IBA
- RR21 (response regulator 21): acts upstream of or within, TAS PMID:12068096 | involved in, IEA; IBA
- ZFP5 (zinc finger protein 5): acts upstream of or within, IMP PMID:23506479 | involved in, IBA
- RR14 (response regulator 14): acts upstream of or within, TAS PMID:12068096 | involved in, IEA; IBA
- LBD4 (LOB domain-containing protein 4): involved in, IMP PMID:34129827; IBA
- ARR4 (response regulator 4): acts upstream of or within, TAS PMID:12068096; IMP PMID:18065689 | involved in, IEA; IBA
- AUF1 (F-box family protein): acts upstream of or within, IMP PMID:21653785
- NTM1 (NAC with transmembrane motif1): acts upstream of or within, IMP PMID:17098812 | involved in, IBA
- SOFL2 (SOB five-like 2): involved in, IMP PMID:20011053; IMP PMID:29467189
- EER4 (Transcription initiation factor TFIID subunit A): acts upstream of or within, IMP PMID:10929131
- ARR3 (response regulator 3): acts upstream of or within, TAS PMID:12068096 | involved in, IEA; IBA
- SOB5 (suppressor of phytochrome b 5): involved in, IMP PMID:16709198; IMP PMID:29467189
- APRR8 (pseudo-response regulator 8): involved in, IEA; IBA
- RR17 (response regulator 17): acts upstream of or within, TAS PMID:12068096 | involved in, IEA
- ABCG14 (ATP-binding cassette 14): involved in, IMP PMID:24513716; IMP PMID:24778257; IMP PMID:28398838
- ZFP6 (zinc finger protein 6): acts upstream of or within, IMP PMID:23506479 | involved in, IBA
- RR18 (response regulator 18): acts upstream of or within, TAS PMID:12068096; IMP PMID:22293116 | involved in, IEA; IBA
- RR13 (response regulator 13): acts upstream of or within, TAS PMID:12068096 | involved in, IEA; IBA
- RR5 (response regulator 5): acts upstream of or within, TAS PMID:12068096; IMP PMID:18065689 | involved in, IEA; IBA
- HK5 (histidine kinase 5): acts upstream of or within, TAS PMID:12068096
- RR2 (response regulator 2): acts upstream of or within, TAS PMID:12068096 | involved in, IEA; IBA
- AHP5 (histidine-containing phosphotransfer factor 5): acts upstream of or within, IMP PMID:17122069 | involved in, IBA; IEA
- ARR15 (response regulator 15): acts upstream of or within, TAS PMID:12068096 | involved in, IEA; IBA
- ARR7 (response regulator 7): acts upstream of or within, TAS PMID:12068096; IMP PMID:18065689 | involved in, IEA; IBA
- RR16 (response regulator 16): acts upstream of or within, TAS PMID:12068096 | involved in, IEA
- RAP2.4 (uncharacterized protein): acts upstream of or within, IMP PMID:21396822
- KNAT2 (homeobox knotted-like protein): acts upstream of or within, IMP PMID:12376633
- RR19 (response regulator 19): acts upstream of or within, TAS PMID:12068096 | involved in, IEA; IBA
- BRX (DZC (Disease resistance/zinc finger/chromosome condensation-like region) domain containing protein): acts upstream of or within, IMP PMID:19037657
- AHP4 (HPT phosphotransmitter 4): acts upstream of or within, IMP PMID:17122069 | involved in, IBA; IEA
- WOL (CHASE domain containing histidine kinase protein): acts upstream of or within, TAS PMID:12068096
- AT1G68360 (C2H2 and C2HC zinc fingers superfamily protein): acts upstream of or within, IEP PMID:25640859 | involved in, IBA
- AHP1 (histidine-containing phosphotransmitter 1): acts upstream of or within, TAS PMID:12068096; IMP PMID:17122069 | involved in, IBA; IEA
- AHP3 (histidine-containing phosphotransmitter 3): acts upstream of or within, IMP PMID:17122069 | involved in, IBA; IEA
- GNC (GATA type zinc finger transcription factor family protein): involved in, IMP PMID:22811435
- CGA1 (cytokinin-responsive gata factor 1): involved in, IMP PMID:22811435
- RR3 (response regulator 3): acts upstream of or within, IMP PMID:12054542; TAS PMID:12068096 | involved in, IEA; IBA
- SOFL1 (SOB five-like 1): involved in, IMP PMID:20011053; IMP PMID:29467189
- SPY (Tetratricopeptide repeat (TPR)-like superfamily protein): acts upstream of or within, IMP PMID:15608330
- HK3 (histidine kinase 3): acts upstream of or within, TAS PMID:12068096
- RR22 (response regulator 22): acts upstream of or within, TAS PMID:12068096; IMP PMID:15356332 | involved in, IBA
- RR12 (response regulator 12): acts upstream of or within, TAS PMID:12068096; IGI with RR1, RR10 PMID:18723577 | involved in, IEA; IBA
- ARR9 (response regulator 9): acts upstream of or within, TAS PMID:12068096; IMP PMID:18065689 | involved in, IEA; IBA
- RR20 (two-component response regulator): acts upstream of or within, TAS PMID:12068096 | involved in, IEA; IBA
- ARR11 (response regulator 11): acts upstream of or within, TAS PMID:12068096 | involved in, IEA; IBA
- ARR6 (response regulator 6): acts upstream of or within, TAS PMID:12068096; IMP PMID:18065689 | involved in, IEA; IBA
- RR1 (response regulator 1): acts upstream of or within, TAS PMID:12068096; IGI with RR12, RR10 PMID:18723577 | involved in, IEA; IBA
- RR23 (response regulator 23): acts upstream of or within, TAS PMID:12068096 | involved in, IEA; IBA
- APRR4 (pseudo-response regulator 4): involved in, IEA; IBA
- HK2 (histidine kinase 2): acts upstream of or within, TAS PMID:12068096
- ALL1 (aldolase like): acts upstream of or within, IMP PMID:15995350
- CKI1: acts upstream of or within, TAS PMID:12068096
- HP6 (histidine phosphotransfer protein 6): acts upstream of or within, IMP PMID:16400151 | involved in, IBA; IEA
- ASL9 (ASYMMETRIC LEAVES 2-like 9): involved in, IMP PMID:34129827; IBA
- PKL (chromatin remodeling factor CHD3 (PICKLE)): acts upstream of or within, IMP PMID:10929131
- AHP2: acts upstream of or within, IMP PMID:11828030; TAS PMID:12068096; IMP PMID:17122069 | involved in, IBA; IEA

Genes annotated directly: involved in, ISS (4):
- AT1G58460 (uncharacterized protein)
- AT3G30580 (uncharacterized protein)
- AT4G33800 (uncharacterized protein)
- AT5G38790 (uncharacterized protein)

Genes annotated directly: involved in, IEA (6):
- PRR9 (pseudo-response regulator 9)
- PRR7 (pseudo-response regulator 7)
- AT2G07440 (two-component responsive regulator-related / response regulator protein-like protein)
- PRR3 (pseudo-response regulator 3)
- PRR5 (two-component response regulator-like protein)
- TOC1 (CCT motif -containing response regulator protein)

Genes annotated directly: involved in, IBA (4):
AT5G19710, NAC067, NAC069, AT4G04402

Identifier: GO:0009736
Synonyms: cytokinin mediated signalling; cytokinin signaling
Parent terms: is a hormone-mediated signaling pathway; part of cellular response to cytokinin stimulus
